microRNA set: RP5-1187M17
Species: Homo sapiens
Database: miEAA, NPInter mature

microRNAs (1):
- hsa-miR-16-1-3p
